Organism: Sus scrofa
Source: Gene Ontology annotations
Aspect: biological process
Evidence codes: IEA electronic annotation

Genes annotated directly (2):
- SLC15A3 (solute carrier family 15 member 3): involved in, IEA
- SLC15A4 (solute carrier family 15 member 4): involved in, IEA

GO term: peptidoglycan transport
The directed movement of peptidoglycans, a class of glycoconjugates found in bacterial cell walls, into, out of or within a cell, or between cells, by means of some agent such as a transporter or pore.
Identifier: GO:0015835
Synonyms: murein transport
Parent terms: is a nitrogen compound transport; is a carbohydrate derivative transport
